# B cell receptor signaling pathway

Organism: Homo sapiens
Source: Harmonizome dataset GO Biological Process Annotations 2023
Set type: biological process
Association: gene-biological process associations from curated gene annotations
Measurement: association by literature curation

A series of molecular signals initiated by the cross-linking of an antigen receptor on a B cell. (Gene Ontology, GO_0050853)

Genes (47):
- BANK1 (B cell scaffold protein with ankyrin repeats 1)
- BAX (BCL2 associated X, apoptosis regulator)
- BCAR1 (BCAR1 scaffold protein, Cas family member)
- BCL2 (BCL2 apoptosis regulator)
- BLK (BLK proto-oncogene, Src family tyrosine kinase)
- BLNK (B cell linker)
- BMX (BMX non-receptor tyrosine kinase)
- BTK (Bruton tyrosine kinase)
- CD19 (CD19 molecule)
- CD38 (CD38 molecule)
- CD79A (CD79a molecule)
- CD79B (CD79b molecule)
- CTLA4 (cytotoxic T-lymphocyte associated protein 4)
- IGHA1 (immunoglobulin heavy constant alpha 1)
- IGHA2 (immunoglobulin heavy constant alpha 2 (A2m marker))
- IGHD (immunoglobulin heavy constant delta)
- IGHE (immunoglobulin heavy constant epsilon)
- IGHG1 (immunoglobulin heavy constant gamma 1 (G1m marker))
- IGHG2 (immunoglobulin heavy constant gamma 2 (G2m marker))
- IGHG3 (immunoglobulin heavy constant gamma 3 (G3m marker))
- IGHG4 (immunoglobulin heavy constant gamma 4 (G4m marker))
- IGHM (immunoglobulin heavy constant mu)
- IGKC (immunoglobulin kappa constant)
- IGL (immunoglobulin lambda locus)
- IGLC1 (immunoglobulin lambda constant 1)
- IGLC3 (immunoglobulin lambda constant 3 (Kern-Oz+ marker))
- IGLC7 (immunoglobulin lambda constant 7)
- ITK (IL2 inducible T cell kinase)
- LAT2 (linker for activation of T cells family member 2)
- LCK (LCK proto-oncogene, Src family tyrosine kinase)
- LIME1 (Lck interacting transmembrane adaptor 1)
- MEF2C (myocyte enhancer factor 2C)
- MNDA (myeloid cell nuclear differentiation antigen)
- MS4A1 (membrane spanning 4-domains A1)
- NCKAP1L (NCK associated protein 1 like)
- NFAM1 (NFAT activating protein with ITAM motif 1)
- NFATC2 (nuclear factor of activated T cells 2)
- PIK3CD (phosphatidylinositol-4,5-bisphosphate 3-kinase catalytic subunit delta)
- PLCG2 (phospholipase C gamma 2)
- PLEKHA1 (pleckstrin homology domain containing A1)
- PRKCB (protein kinase C beta)
- PTPRC (protein tyrosine phosphatase receptor type C)
- RFTN1 (raftlin, lipid raft linker 1)
- SH2B2 (SH2B adaptor protein 2)
- SYK (spleen associated tyrosine kinase)
- TEC (tec protein tyrosine kinase)
- VAV3 (vav guanine nucleotide exchange factor 3)

Link: http://amigo.geneontology.org/amigo/term/GO_0050853
